Gene set: PMC5651538-DataSheet1.XLSX-169 DM-Human Homologues AAGs DMPK
Species: Homo sapiens
Database: Enrichr library Rummagene kinases
Study: PMC5651538
Set type: gene sets mined from supplementary tables of open-access papers
Resource: https://rummagene.com/

Genes (168):
ABCC4, ACVR1B, ACVR1C, AKT1, AKT2, AKT3, AOX1, AP3B1, AP3B2, AP3D1, AP3M1, AP3M2, APOD, ATG7, ATP6V1H, BMP2, BMP4, BZW1, BZW2, CAT, CBX1, CBX3, CBX5, CDK5, CERT1,
COQ2, CRABP1, CRABP2, CTH, DGKI, DGKZ, DHX9, DMD, EDEM2, EED, EEF1A1, EEF1A1P5, EEF1A2, EIF4EBP1, EIF4EBP2, EIF4EBP3, ETFB, EZH1, EZH2, FABP12, FABP3, FABP4, FABP5, FABP5P3, FABP7,
FABP9, FLNA, FLNB, FLNC, G6PD, GABARAP, GCLC, GCLM, GIPC1, GIPC2, GIPC3, GPC4, GPC6, GYS1, GYS2, HDAC1, HDAC2, HOOK1, HOOK2, HOOK3, HPGDS, HSPA5, HSPB2, ILK, KCNAB2,
KCNAB3, KEAP1, MAN1A1, MAN1A2, MAN1C1, MAPK10, MAPK11, MAPK12, MAPK13, MAPK14, MAPK8, MAPK9, ME1, ME2, ME3, MSRA, MTOR, NDUFB5, NDUFS1, NDUFS7, NF1, PARK7, PARL, PCBP1, PCBP2,
PCBP3, PCBP4, PCMT1, PCYT1A, PCYT1B, PDE4A, PDE4B, PDE4C, PDE4D, PEX16, PIK3CA, PIK3CB, PIK3CD, PINK1, PMP2, PPP2R5A, PPP2R5B, PPP2R5E, PRDX1, PRDX2, PRDX5, PRKACA, PRKACB, PRKN, PTEN,
PYGB, PYGL, PYGM, RBP2, RBP7, RPIA, RPS6KB1, RPS6KB2, SCYL1, SDHB, SDHC, SGCD, SGCG, SGCZ, SH3RF1, SIRT1, SIRT2, SIRT6, SLC25A14, SLC25A30, SNAI2, SOD2, STAT5A, STAT5B, STAT6,
STIP1, STK11, SURF1, TGFBR1, TRDMT1, TSC2, TSPO, TSPO2, TXNRD2, ULK1, ULK2, UQCRB, UTRN, VPS18, VPS33A, VPS41, XDH, YWHAE
